ribonucleoside-diphosphate reductase complex (GO:0005971)
Homo sapiens, miEAA, GO Annotations indirect mature

microRNAs (111):
- hsa-let-7a-5p
- hsa-let-7b-5p
- hsa-let-7c-5p
- hsa-let-7d-5p
- hsa-let-7e-5p
- hsa-let-7f-5p
- hsa-let-7g-5p
- hsa-let-7i-5p
- hsa-miR-1-3p
- hsa-miR-100-5p
- hsa-miR-101-3p
- hsa-miR-106a-5p
- hsa-miR-106b-5p
- hsa-miR-127-5p
- hsa-miR-1294
- hsa-miR-1321
- hsa-miR-142-3p
- hsa-miR-149-3p
- hsa-miR-149-5p
- hsa-miR-155-5p
- hsa-miR-17-5p
- hsa-miR-186-5p
- hsa-miR-192-5p
- hsa-miR-193b-3p
- hsa-miR-202-3p
- hsa-miR-20a-5p
- hsa-miR-20b-5p
- hsa-miR-211-5p
- hsa-miR-219b-3p
- hsa-miR-2276-5p
- hsa-miR-24-3p
- hsa-miR-26a-5p
- hsa-miR-302f
- hsa-miR-3064-5p
- hsa-miR-30a-5p
- hsa-miR-30b-5p
- hsa-miR-30c-5p
- hsa-miR-30d-5p
- hsa-miR-30e-5p
- hsa-miR-3169
- hsa-miR-3184-5p
- hsa-miR-323b-5p
- hsa-miR-33a-3p
- hsa-miR-342-3p
- hsa-miR-34a-5p
- hsa-miR-3529-5p
- hsa-miR-3609
- hsa-miR-3689d
- hsa-miR-379-5p
- hsa-miR-3927-3p
- hsa-miR-410-5p
- hsa-miR-423-5p
- hsa-miR-425-5p
- hsa-miR-4316
- hsa-miR-4328
- hsa-miR-4458
- hsa-miR-4500
- hsa-miR-4510
- hsa-miR-4515
- hsa-miR-4520-5p
- hsa-miR-4534
- hsa-miR-4668-3p
- hsa-miR-4672
- hsa-miR-4700-3p
- hsa-miR-4710
- hsa-miR-4728-5p
- hsa-miR-4739
- hsa-miR-4755-3p
- hsa-miR-4756-5p
- hsa-miR-4768-3p
- hsa-miR-4794
- hsa-miR-4796-3p
- hsa-miR-4802-5p
- hsa-miR-484
- hsa-miR-494-5p
- hsa-miR-5006-5p
- hsa-miR-519d-3p
- hsa-miR-526b-3p
- hsa-miR-548ah-5p
- hsa-miR-582-5p
- hsa-miR-6083
- hsa-miR-6127
- hsa-miR-6129
- hsa-miR-6130
- hsa-miR-6133
- hsa-miR-6504-5p
- hsa-miR-655-5p
- hsa-miR-664a-5p
- hsa-miR-665
- hsa-miR-6768-5p
- hsa-miR-6778-3p
- hsa-miR-6785-5p
- hsa-miR-6795-3p
- hsa-miR-6807-5p
- hsa-miR-6826-3p
- hsa-miR-6831-5p
- hsa-miR-6840-3p
- hsa-miR-6851-5p
- hsa-miR-6863
- hsa-miR-6873-5p
- hsa-miR-6883-5p
- hsa-miR-6887-3p
- hsa-miR-6888-5p
- hsa-miR-7843-3p
- hsa-miR-7855-5p
- hsa-miR-8068
- hsa-miR-8082
- hsa-miR-877-3p
- hsa-miR-92a-3p
- hsa-miR-93-5p
- hsa-miR-98-5p
